Structure: ABprapapaa
Species: Caenorhabditis elegans
Database: Alliance of Genome Resources curated wild-type expression
Description: embryonic cell
Identifier: WBbt:0006282
Parent terms: is a embryonic cell

Genes expressed here (6):
- plx-2 (Plexin-2): (Nematoda Life Stage, in situ reporter) PMID:22197242; (Nematoda Life Stage, in situ reporter) PMID:17507686
- vab-15 (Homeobox protein vab-15): (Nematoda Life Stage, expression assay) PMID:28716930
- egl-18 (Putative transcription factor egl-18): (Nematoda Life Stage, in situ reporter) PMID:11532911
- vab-1 (Ephrin receptor 1): (Nematoda Life Stage, in situ reporter) PMID:22197242; (Nematoda Life Stage, in situ reporter) PMID:9506518
- elt-6 (Transcription factor elt-6): (Nematoda Life Stage, in situ reporter) PMID:11532911
- ten-1 (EGF-like domain-containing protein;Teneurin-1;Tox-GHH domain-containing protein): (Nematoda Life Stage, in situ reporter) PMID:15936327
